GO term: peptide transmembrane transporter activity
Species: Mus musculus
Database: Gene Ontology annotations
Description: Enables the transfer of a peptide from one side of a membrane to the other.
Identifier: GO:1904680
Parent terms: is a transmembrane transporter activity
Child terms with annotated genes: peptide:proton symporter activity (3); ABC-type peptide transporter activity (3)
Aspect: molecular function
Evidence codes: IEA electronic annotation; ISO sequence orthology

Genes annotated directly (2):
- Tap1 (transporter 1, ATP-binding cassette, sub-family B (MDR/TAP)): enables, IEA; ISO
- Tap2 (transporter 2, ATP-binding cassette, sub-family B (MDR/TAP)): enables, IEA; ISO

Further genes annotated to more specific terms (4):
Slc15a4 Abcb9 Slc15a2 Slc15a1
